Set: por
Organism: Homo sapiens
Source: Harmonizome dataset GeneRIF Biological Term Annotations
Set type: biological term
Association: gene-biological term associations from literature-supported statements describing functions of genes
Measurement: association by literature curation
P450 (cytochrome) oxidoreductase. This gene encodes an endoplasmic reticulum membrane oxidoreductase with an FAD-binding domain and a flavodoxin-like domain. The protein binds two cofactors, FAD and FMN, which allow it to donate electrons directly from NADPH to all microsomal P450 enzymes. Mutations in this gene have been associated with various diseases, including apparent combined P450C17 and P450C21 deficiency, amenorrhea and disordered steroidogenesis, congenital adrenal hyperplasia and Antley-Bixler syndrome. [provided by RefSeq, Jul 2008] (NCBI Entrez Gene Database, 5447)

Genes (11):
- COMT (catechol-O-methyltransferase)
- CYP19A1 (cytochrome P450 family 19 subfamily A member 1)
- CYP2C9 (cytochrome P450 family 2 subfamily C member 9)
- CYP3A4 (cytochrome P450 family 3 subfamily A member 4)
- FMO3 (flavin containing dimethylaniline monoxygenase 3)
- HMOX1 (heme oxygenase 1)
- HSD11B1 (hydroxysteroid 11-beta dehydrogenase 1)
- IL10 (interleukin 10)
- POR (cytochrome p450 oxidoreductase)
- PPARA (peroxisome proliferator activated receptor alpha)
- SULT2A1 (sulfotransferase family 2A member 1)
